Organism: Homo sapiens
Source: Enrichr library Rare Diseases GeneRIF ARCHS4 Predictions
Set type: genes associated with a disease
Resource: https://www.ncbi.nlm.nih.gov/gene/about-generif

Genes (200):
A1CF, A2M, AADAC, ABCB4, ABCC6, ABCG5, ABCG8, ABTB1, ACAA1, ACOT12, ACOX2, ACSL1, ACSM2A, ACSM2B, ACSM5, ADH1A, ADH4, ADH6, AFM, AGT, AGXT, AGXT2, AHSG, AKR1C4, ALB,
ALDH4A1, AMBP, ANG, ANGPTL3, APCS, APOA2, APOA5, APOBR, APOC1, APOC2, APOC3, APOC4, APOC4-APOC2, APOF, APOH, APOM, ARAP1, ARG1, ASGR1, ASGR2, BAAT, BCL2L1, BHMT2, C1RL, C2,
C3, C3P1, C4A, C4B, C4BPA, C5, C6, C8A, C8B, C9, CES1, CFB, CFH, CFHR1, CFHR2, CFHR3, CFHR5, CFI, CHST15, CP, CPB2, CRYAA, CTDSP1, CYP2A6, CYP2C8,
CYP2C9, CYP2D6, CYP2E1, CYP4A11, CYP4F3, CYP8B1, DPYS, EHBP1L1, EPHX1, F11, F12, F13B, F2, F5, F7, F9, FETUB, FGA, FGB, FGG, FGL1, FMO3, FMO5, FTCD, FURIN,
G6PC1, GBP7, GCKR, GJB1, GLYAT, GLYCTK, GYS2, H6PD, HABP2, HAL, HAO1, HAO2, HBA1, HGD, HGFAC, HP, HPD, HPN, HPR, HPX, HRG, HSD17B6, HYAL1, IL13RA1, IL6R,
INHBC, ITIH1, ITIH2, ITIH3, ITIH4, KHNYN, KNG1, LILRB3, LRG1, LRP10, MASP2, MAT1A, MBL2, MLXIPL, MST1, MST1P2, MTND4P20, NFAM1, NUCB1, ORM1, ORM2, OTC, PAH, PIPOX, PLG,
PLGLB2, POR, PROC, PRODH2, PROS1, R3HDM4, RBP5, RP4-608O15.3, RP5-966M1.6, RXRA, SAA4, SDS, SEC16B, SERPINA1, SERPINA11, SERPINA4, SERPINA5, SERPINA7, SERPINC1, SERPIND1, SERPINF2, SERPING1, SLC10A1, SLC22A1, SLC22A7,
SLC25A47, SLC28A1, SLC2A2, SLC38A3, SLCO1B1, SMLR1, SNTB1, SPI1, STK40, TDO2, TF, TFR2, TM4SF5, TMBIM1, TMEM127, TMPRSS6, UGT1A4, UGT2B10, UGT2B4, UGT2B7, UROC1, VASP, VNN1, VSIR, VTN

Gene list: Hemoglobin SC disease
